# heme transmembrane transporter activity

Organism: Pseudomonas aeruginosa PAO1
Source: Gene Ontology annotations
Aspect: molecular function
Evidence codes: IEA electronic annotation; IMP mutant phenotype

Enables the transfer of heme from one side of a membrane to the other.

Genes annotated directly (2):
- phuR (heme/hemoglobin uptake outer membrane receptor PhuR): enables, IMP PMID:10658665; IEA
- hasR (heme uptake outer membrane receptor HasR): enables, IMP PMID:10658665; IEA

Genes annotated directly: enables, IEA (4):
ccmB, ccmC, ccmF, PA1302

Further genes annotated to more specific terms (1):
- ccmA (cytochrome c biogenesis ATP-binding export protein CcmA)

Identifier: GO:0015232
Synonyms: haem transporter activity
Parent terms: is a transmembrane transporter activity
Child terms with annotated genes: ABC-type heme transporter activity (1)
